PCSK6 (Homo sapiens): relations recorded in curated interaction databases

PCSK6 interacts with ALPP (BioGRID) [PMID 33961781]; BRICD5 (BioGRID) [PMID 33961781]; BTLA (BioGRID) [PMID 33961781]; C1QB (BioGRID) [PMID 33961781]; C1QTNF9B (BioGRID) [PMID 33961781]; C4BPB (BioGRID) [PMID 33961781]; CACNA1A (IntAct/BioGRID) [PMID 21078624]; CBLN4 (BioGRID) [PMID 33961781]; CFC1 (BioGRID) [PMID 33961781]; CRISP2 (BioGRID) [PMID 33961781]; CST1 (BioGRID) [PMID 36369321]; CUL3 (BioGRID) [PMID 35563538]; DNAJB9 (BioGRID) [PMID 33961781]; DYRK1A (IntAct) [PMID 35914814]; ECH1 (IntAct) [PMID 29426014]; EDN3 (BioGRID) [PMID 33961781]; EFNA2 (BioGRID) [PMID 33961781]; ELSPBP1 (BioGRID) [PMID 33961781]; EPDR1 (BioGRID) [PMID 33961781]; EPHA7 (BioGRID) [PMID 33961781]; FIBIN (BioGRID) [PMID 33961781]; FLG (HPRD) [PMID 11380615]; FSTL4 (BioGRID) [PMID 33961781]; GGH (BioGRID) [PMID 33961781]; GPIHBP1 (BioGRID) [PMID 33961781].
PCSK6 interacts with HDLBP (BioGRID) [PMID 36244648]; HNF4A (BIND) [PMID 14988562]; IDS (BioGRID) [PMID 33961781]; IL5RA (BioGRID) [PMID 33961781]; KLK1 (BioGRID) [PMID 33961781]; KLK15 (BioGRID) [PMID 33961781]; KLK2 (BioGRID) [PMID 33961781]; LMBR1L (BioGRID) [PMID 31073040]; LRRC59 (BioGRID) [PMID 34079125]; LY6H (BioGRID) [PMID 33961781]; LY86 (BioGRID) [PMID 33961781]; LYZL1 (BioGRID) [PMID 33961781]; MFAP4 (BioGRID) [PMID 33961781]; MSTN (BioGRID) [PMID 33961781]; NAGA (BioGRID) [PMID 33961781]; NCR3 (BioGRID) [PMID 33961781]; PCSK5 (IntAct/BioGRID) [PMID 32296183]; PLD6 (BioGRID) [PMID 35007762]; PMCH (HPRD) [PMID 10037747]; PRG2 (BioGRID) [PMID 33961781]; RAF1 (BioGRID) [PMID 36244648]; RCN3 (HPRD) [PMID 16433634]; RXRB (IntAct) [PMID 20195357]; SDF2L1 (BioGRID) [PMID 33961781]; SIRPD (BioGRID) [PMID 33961781].
PCSK6 interacts with TMEM25 (IntAct/BioGRID) [PMID 26186194, 28514442, 33961781]; TMEM87A (BioGRID) [PMID 33961781]; TMPRSS4 (BioGRID) [PMID 34709727]; TRGV3 (BioGRID) [PMID 33961781]; TRIM66 (BioGRID) [PMID 31753913]; TSHR (BioGRID) [PMID 33961781]; VDAC1 (IntAct/BioGRID) [PMID 30021884]; VIRMA (BioGRID) [PMID 29507755]; ZNF441 (IntAct/BioGRID) [PMID 32296183].